Kinase: RET (ret proto-oncogene)
Species: Homo sapiens
Database: KEA3, prePPI library
Content: binding partners predicted by PrePPI

Interacting proteins (788):
DYRK1A, APBB1, SRPK2, GSC, SALL1, NTRK1, CAMK2B, MAP2K1, VCAM1, GRK5, PAK6, LHX6, CAMK2D, CDK5, FER, ULK1, LYN, DAPK3, NR4A2, AMOT, PCDHA6, PSPN, TSC2, GFRA1, NEK2,
FRMD7, CDK18, ZCCHC8, SHB, CDK5R1, RPS6KB1, CDH11, YWHAG, CACNA1A, VAV3, ROS1, SGK2, CRKL, CDKL3, HOXA11, CD2AP, PCDHB1, DAB1, TXNL4A, PDGFRA, CHUK, HECTD1, CDH4, MAPK12, POMK,
RAF1, FZD3, EPHB2, CSF1R, SMO, ROCK2, MYLK, ADGRB1, MAP2K2, TBCK, FAT4, HDAC6, MOS, PRKAR2A, INSR, INPPL1, SIK3, NRTN, PRKCG, MAP3K21, CDKN1C, GRB2, SKI, DLC1, PPARG,
TAOK3, DIPK2B, ZIC2, NIPBL, TGFBR3, PRKD3, MAP3K7, CDK3, TSHZ3, ESR1, GATA5, CDH24, MARK1, CFL1, BARX2, RGMA, THRA, NRP2, CRLF1, ACVR1B, NOTCH2NLA, PRKCE, NOTCH1, SYK, APC,
PHKG2, PTCH1, RPS6KA3, STK32C, RPS6KL1, MAP1B, PDPK1, SORT1, TINAG, LHX1, TTBK1, MAP2K5, HTR2B, STK35, WNK3, RIOK3, HES3, COQ7, VAV1, GHRHR, SPEG, WAS, LGI4, ACVRL1, SHANK3,
DVL2, STK32B, IRAK1, SHC3, PCDH1, ZFYVE9, MAPKAPK5, PHOX2A, LTK, GABPA, IRX5, ADM, CSNK1E, CDH2, TYRO3, RPS6KA4, PTPRT, RND1, PLEKHA1, SOCS7, MAP3K11, PCSK5, IRAK3, CYP26C1, AR,
MAP3K20, LMTK3, MAPK13, SH2D3A, BCL9L, TEX14, PCDHB5, PRKAR2B, HIF1A, DDR1, DEAF1, AIP, AGRN, AXL, STK33, STK11, GRK1, PRKAA1, TGFBR1, BMP2K, GNAQ, TLK2, NR1H4, GPC3, PAK3,
GRB7, PNCK, TERF2, DDR2, FARP2, MELK, MAP3K1, TP73, SUFU, MAPK11, ITK, VRK3, DOK6, AXIN1, ARAF, CASP3, FGR, SHC1, MAP3K9, KSR1, KITLG, CLK1, PCDHGA3, MET, HOMER1,
CELSR3, ARX, BLK, RYK, CDH9, MTCH1, GDNF, PCDH19, PCDHB13, NPHP1, CLNK, NEK11, CLK4, FGF19, CAMKK2, PRKCD, YES1, ZEB2, PRKAR1B, PCDH8, YWHAZ, SH2D2A, JAK1, ICE2, LAMA5,
HIPK1, CTNNB1, WT1, HAND2, NRCAM, BCL2, SHROOM3, GATA4, GRB14, AKT2, EPHB3, CDH22, MAP3K13, ACVR2A, CNTN2, TSSK3, STK38L, EPHA10, EPHA5, ZIC1, MYC, AURKC, CAMK2A, MST1R, BCL2L11,
EPHA6, FLT1, ARAP3, INSRR, EPS8L3, WNT11, DOK4, EPHA2, EPHB1, FOXF2, STAT5B, HSP90AA1, PLK1, AKT3, PRKCZ, KIF26A, AKAP5, ZBTB48, MIXL1, YWHAH, PDGFRB, PLCD3, FOXC2, PCDHA2, CSK,
JAK3, DTNBP1, HOXA5, ROR1, PCDHB12, RET, CSNK1G1, ELMO1, FGF2, PLS3, ULK2, MAP3K5, TLN1, CDH26, SYNCRIP, BMPR2, GRK3, SHANK2, CXCL11, RBL1, USH1G, PTK2, VASP, EP300, ERBB2,
ANKK1, LRP5, RB1, DGKK, GFRA3, MAP3K12, LIMK1, SGK3, FRS2, TACR1, CDK13, PCDHGB5, NPR1, PDX1, TNK2, STK25, ROR2, PRKG1, TSSK1B, BBS7, SEMA3F, NF2, TNK1, MAP2K7, CDK11A,
MAPK8IP3, PTPRK, STMN3, AMHR2, BARHL1, PRKCI, SBK1, TNIK, LMTK1, THBS1, GRB10, FN1, HOXA1, TXK, CDHR5, PBX1, PRKCQ, FLT3, GUCY2F, SMAD7, SOCS5, IRS1, CDK4, IRS2, ERBB3,
MUSK, TEC, BAG6, PTPN2, PCDHGC5, CDK11B, ARHGAP35, HIPK2, DCLK1, PLK2, PRKACA, VSX1, CDH7, APAF1, ATM, UHMK1, ROCK1, ERN2, TOR1AIP1, DCLK2, SEMA3A, PRKD2, CILK1, BARX1, TAOK2,
IHH, SGTB, PRKCH, PAX2, CDH10, BMP4, PRSS3, CDK1, EPHA4, PLEKHA7, PCDH10, BMPR1B, EPS8, TP53, CDH23, CDK6, AAK1, SOX9, TWIST1, PAK1, DSCAM, SOCS3, AURKA, AKT1, RPS6KA5,
ULK3, MSX1, PAK4, CRK, VDR, DOK3, BMP2, CDK5R2, PIK3R3, HOXB2, CLN5, FYN, CDH8, PFN1, ARID5B, CDC42BPG, NECTIN1, PKM, YWHAB, PIK3R1, ZIC5, BMX, BMP7, TRAF6, CNTNAP2,
CYP26A1, MAK, ARHGEF1, CDH18, NKX3-1, PTPN1, MESP2, MYLK2, DOK2, NTN4, SH2B2, BRCA2, EPB41L5, SRMS, NRG1, ALX1, HOXB13, NCK2, FOXC1, MAP3K4, TYK2, SIK2, GUCY2D, SH2D3C, PTPRE,
STRADB, PRKCB, CSNK1D, PCDHAC1, C2CD3, NKX2-3, EPHA8, CCND1, MOK, HOXB1, ASCL1, PKN1, ALDH1A2, KALRN, FUT8, TGM2, HOXD13, DYRK1B, ABL1, SRC, BCR, BMPR1A, TGFBR2, KAT2A, SOX8,
APP, PRKD1, NF1, CTNND1, SFN, MAP3K6, PICK1, RPS6KA2, VAV2, DSG2, MAPK4, NKX2-1, FKBP4, FES, CUL3, FGFR2, PLEKHF2, TBXT, CADM3, RPS6KA6, MATK, NEK3, STAP1, STK17A, MSN,
ERBB4, L1CAM, NOTCH4, SOCS1, FOXF1, FGFR3, MERTK, TSC1, PDIK1L, PTK7, NTRK3, MAPKAPK2, GSK3B, ILK, MAP4K2, ABI3, SORBS3, PLEKHB2, CCNG1, CBLB, MAPK6, EGFR, FOXL1, DGKD, ATXN1,
CSNK1A1, PGR, CER1, H3C1, HHEX, CAMK1G, SOX2, ARHGEF7, FGD1, NEK10, ABL2, EIF2AK3, ALK, LRRK1, ALS2, PSKH1, CBLC, MARK4, OVOL2, PHKG1, NGFR, HIPK4, TGFB2, PRKACB, GATA6,
MAP2K4, MAP4K3, EPHA7, MAP3K15, STAT3, TLN2, TP63, LCK, PLEKHG5, HCK, RXRA, CDH20, TRIB3, EDN1, KSR2, MINK1, PIM2, IKBKG, IRAK4, MAP3K14, KDR, PCDHGC4, NIM1K, EZR, WNK2,
GAB2, PTK6, MAPK8IP1, PTPRF, MAPK8IP2, GRK4, STK24, PRKACG, PTPRM, CDH5, NCK1, STK31, MAST4, VANGL2, LMX1B, EGR2, STK36, MCC, FOXP4, CDH15, FRK, EFNB1, SCYL1, GSK3A, DAPK2,
EDN3, PRKG2, CDH6, PRKCA, NTRK2, TSSK6, EPB42, DOK7, DCLK3, MYLIP, CDK9, NKX2-6, NTF3, PRKX, RPS6KC1, TH, PKDCC, ITGA4, CASP8, EDNRB, MAPK7, PCDHGA9, PYGO2, DOK5, HIPK3,
BCL10, PAK5, MAPK9, PAK2, PXN, SCEL, BCAR1, PKN3, NKX2-2, MAST3, GLI2, TRAF2, GAB1, FOXO3, STAT1, TGFB3, RAB3A, HSP90AB1, NOS1, ESR2, MAPK1, TLX2, FRMD4B, PTK2B, TEK,
CEBPA, LRRK2, ZAP70, HTT, ERN1, KIT, DAG1, GLI3, CELSR1, PLEKHJ1, DMPK, SOX10, TIE1, MAP2K3, CDH12, PCDH9, PITX3, EPHB4, KLF1, MAP4K5, ACVR1, MAPK14, RECK, BTK, SCYL3,
EPHA3, SIM1, PLK3, NOTCH3, EPHB6, CHD7, STKLD1, GATA2, SLITRK1, MAP3K3, DSG4, PODXL, SHH, MAP2K6, ACVR2B, SYP, MAPK10, ITGA2, FLT4, PLCG1, DIPK1B, CSNK2A1, MAP4K1, ACVR1C, SEMA3C,
TRIB1, RIPK1, CAMK2G, MAPK15, BRSK2, MAPK3, MIB1, MAP3K2, EPHA1, DOK1, SOS1, SMAD3, ARHGEF40, TRIM28, MAPK8, YWHAQ, SPRED1, LIMK2, SLK, CYTH3, ARRB2, GBX2, CDK2, PLEKHA6, CDK16,
JAK2, PRKAR1A, RIPK2, SORBS1, MAP3K19, KDM6B, SPRED3, IGF1R, PTPRB, CAMKV, REC8, CDH19, PDLIM7, BRAF, HNRNPD, CDH1, WNT8A, SPRED2, FGFR4, NRBP1, NTN1, CDC42BPB, FRS3, PTPN11, KCNIP2,
PLP1, STK4, MCRS1, YWHAE, STYK1, LMTK2, RDH10, ADRB2, CBL, PTF1A, MESP1, FRMD3, CD8A, NODAL, CAMK1, CDKL1, CAMKK1, TSSK4, GRK2, ZAN, GRK6, MAP3K10, FGFR1, FAU, CCNB1,
MAST2, SOX4, SNCA, NKX2-5, PCDHGB7, PKMYT1, PPARGC1A, ALX4, MAST1, HES1, HLX, STAT5A, KYNU
